Organism: Homo sapiens
Source: ChEA3, GTEx co-expression library
Content: the 300 genes whose expression follows the factor's most closely across GTEx samples

Co-expressed genes (300):
MEFV, ARRB2, RNF24, PGS1, LILRB3, ADGRG3, SIRPB1, RIPOR2, NCF2, DOK3, SPI1, NCF4, GPR141, RASGRP4, FPR2, HBB, WAS, GPSM3, ARL11, PELATON, XPO6, ADGRE2, LINC00937, SLC12A9, BIN2,
FAM157A, CSF3R, VAV1, RIN3, FCGR2A, ST20, HCK, RHOG, LILRA6, SELPLG, ADAM8, NAIP, FYB1, UBXN2B, TNFSF13B, CYTH4, FGD3, PSTPIP1, CD300LF, SIGLEC5, MYO1F, CSF2RA, APBB1IP, PIK3CG, NHSL2,
CXCR1, TNFRSF10C, TLR2, IL18RAP, JAK3, C3orf86P, ITGAM, GMIP, ZDHHC18, PROK2, C19orf38, LRRC25, C5AR2, TLR1, NFE2, IGSF6, EVI2B, IL17RA, TMEM71, ZNF230, SIGLEC7, FGR, HRH2, RGS19, CLEC4A,
TREM1, OSCAR, LILRA2, PLXNC1, ITGAX, C3orf62, MCTP2, HBA2, S100Z, FPR1, SNX20, ARHGAP9, ZNF746, CR1, SIGLEC9, SIRPB2, DHRS13, PRAM1, CEACAM3, RARA-AS1, TREML3P, PILRA, FFAR2, REM2, LILRA1,
AOAH, LYN, TBXAS1, ARHGAP25, APOBEC3A, C1orf162, RGL4, SIGLEC14, RNF149, CD300A, LINC00528, CD53, IFITM2, TYROBP, ALOX5, FMNL1, ALPK1, ZNF467, FCAR, STAT5B, LITAF, USB1, CFP, CD300C, BST1,
APOBR, GRK6, NCR1, LAPTM5, LCP1, THEMIS2, LINC01270, PEAK3, AP5B1, FCER1G, TREML2, RGS18, LPAR2, QTGAL, AQP9, CCNJL, C16orf54, ABTB1, PIK3R5, TLR8, ADGRE3, HCG27, SLA, TNFSF8, FUT7,
RAC2, CXCR2, SNORD89, TLR6, JAML, ITGB2, SHKBP1, LAT2, UBR5-DT, MXD3, NLRP12, CHST15, SAMSN1, SLC11A1, FCGR1BP, SLC22A4, VSIR, NFE4, CEACAM21, LST1, ST8SIA4, FRAT2, LILRB2, VNN3P, DHX34,
FCGR1A, VIM-AS1, S1PR4, GLT1D1, NCF1B, TASL, NME8, H3-3A, DEDD2, PPM1M, PADI4, C5AR1, CYBC1, LCP2, NCF1C, CD33, DYSF, ANKRD13D, PTPRC, CSNK1A1L, CSF2RB, R3HDM4, SMAP2, VASP, CYB5R4,
GPR65, PIK3CD, CCR1, TSEN34, CST7, TLR9, ACAP1, GRAP2, LUCAT1, ARHGDIB, ICAM3, MPP1, FERMT3, CKLF, NPL, NLRC4, SECTM1, ITGB2-AS1, COTL1, GAPT, MTMR3, ARAP1, GMFG, CD300LB, MAPK14,
TAGAP, AGTRAP, GLIPR2, ALOX5AP, PPP1R18, LRFN1, KCNE1, ALPL, RNF166, ARHGAP15, MOB3A, XKR8, PHF12, SP110, RELT, SELL, MBOAT7, TLR5, MSL3, POU5F1P3, TUBB1, NCF1, PYGL, DPEP2, PIRAT1,
CLEC4E, RPS6KA1, TMEM91, GCM1, LILRA5, C3AR1, UNC13D, TPK1, B9D2, MKNK1-AS1, CPPED1, ZBTB34, CEACAM4, SAP25, HLA-B, KIAA0825, TIPE2, NFAM1, MILR1, ARHGAP45, HCAR3, LINC00243, CYTIP, H2BC4, LSP1,
CDC42SE1, ANKRD55, HCLS1, ADAMTSL4-AS1, ADGRE1, CDKN2D, VSTM1, LINC01271, NCF4-AS1, RAB43, LINC01506, SORL1, CLEC7A, GP9, GPR132, P2RY13, MYD88, DENND3, PLBD1, GIMAP2, CSGALNACT2, CYRIB, HLA-C, CFLAR-AS1, CARD9

Transcription factor: PHF21A (PHD finger protein 21A)
